Disease: atypical hemolytic-uremic syndrome
Species: Mus musculus
Database: Rat Genome Database disease ontology annotations
Description: A complement deficiency that is characterized by mechanical hemolytic anemia, thrombocytopenia, and renal dysfunction.
Identifier: DOID:0080301
Synonyms: atypical hemolytic-uremic syndromes; FAMILIAL ATYPICAL HEMOLYTIC-UREMIC SYNDROME; Nonenteropathic HUS; Non Shiga Like Toxin Associated HUS; Non Stx Hus
Parent terms: is a hemolytic-uremic syndrome; is a complement deficiency
Child terms with annotated genes: HEMOLYTIC UREMIC SYNDROME, ATYPICAL, 8, WITH RHIZOMELIC SHORT STATURE (1)
Evidence codes: IAGP association of genotype and phenotype; IGI genetic interaction; ISO sequence orthology

Genes annotated directly (23):
- Adamts13 (ADAM metallopeptidase with thrombospondin type 1 motif 13): ISO PMID:12640381; ISO from ClinVar PMID:19880749
- Baat (bile acid-Coenzyme A: amino acid N-acyltransferase): ISO from ClinVar PMID:17182750
- C2 (complement C2): ISO from ClinVar PMID:1577763
- C3 (complement component 3): IGI PMID:17517971; ISO from CTD; ISO from OMIM; 4 more
- C3ar1 (complement component 3a receptor 1): ISO from ClinVar
- Cd46 (CD46 antigen, complement regulatory protein): ISO from ClinVar PMID:10528197; ISO from ClinVar PMID:10751138; ISO from ClinVar PMID:11414356; 5 more | severity, ISO PMID:20595690 | susceptibility, ISO from OMIM
- Cfb (complement factor B): ISO from ClinVar PMID:15661753; ISO from ClinVar PMID:1577763; ISO from ClinVar PMID:16518403; 4 more | susceptibility, ISO from OMIM
- Cfh (complement component factor h): IAGP from MouseDO; ISO from OMIM; ISO from ClinVar PMID:10206995; 8 more
- Cfhr1 (complement factor H-related 1): ISO from CTD; ISO from OMIM; ISO PMID:23243267; 1 more
- Cfhr2 (complement factor H-related 2): ISO from CTD; ISO from ClinVar PMID:25741868 | susceptibility, ISO from OMIM
- Cfi (complement component factor i): ISO from CTD; ISO from ClinVar PMID:15173250; ISO PMID:15173250; 1 more | susceptibility, ISO from OMIM
- Col4a3 (collagen, type IV, alpha 3): ISO from ClinVar PMID:24033266
- Col4a4 (collagen, type IV, alpha 4): ISO from ClinVar PMID:12631110
- Col4a5 (collagen, type IV, alpha 5): ISO from ClinVar PMID:11462238
- Dgke (diacylglycerol kinase, epsilon): ISO from ClinVar PMID:23274426; ISO from CTD PMID:23542698
- Lamb2 (laminin, beta 2): ISO from ClinVar PMID:25741868
- Mmachc (methylmalonic aciduria cblC type, with homocystinuria): ISO from ClinVar PMID:16311595
- Myh9 (myosin, heavy polypeptide 9, non-muscle): ISO from ClinVar PMID:24033266
- Nphp4 (nephronophthisis 4 (juvenile) homolog (human)): ISO from ClinVar PMID:25741868
- Pla2r1 (phospholipase A2 receptor 1): ISO from ClinVar PMID:25741868
- Smarcal1 (SNF2 related chromatin remodeling ATPase like 1): ISO from ClinVar
- Thbd (thrombomodulin): ISO from ClinVar PMID:10102456; ISO from ClinVar PMID:10460600; ISO from ClinVar PMID:10627464; 2 more | severity, ISO PMID:20595690 | susceptibility, ISO from OMIM
- Tmem67 (transmembrane protein 67): ISO from ClinVar PMID:25741868

Shown not to apply (1):
- Thbd : no association, ISO PMID:19625716

Further genes annotated to more specific terms (1):
C1galt1c1
